Organism: Homo sapiens
Source: miEAA, miRWalk GO mature

microRNAs (32):
hsa-let-7a-5p, hsa-let-7b-5p, hsa-miR-1-3p, hsa-miR-100-5p, hsa-miR-101-3p, hsa-miR-10a-5p, hsa-miR-124-3p, hsa-miR-149-5p, hsa-miR-155-5p, hsa-miR-181a-5p, hsa-miR-18a-3p, hsa-miR-192-5p, hsa-miR-205-5p, hsa-miR-21-5p, hsa-miR-215-5p, hsa-miR-221-3p, hsa-miR-27a-3p, hsa-miR-27b-3p, hsa-miR-28-5p, hsa-miR-29a-3p, hsa-miR-30a-5p, hsa-miR-30c-5p, hsa-miR-31-5p, hsa-miR-32-5p, hsa-miR-335-5p,
hsa-miR-338-3p, hsa-miR-342-3p, hsa-miR-346, hsa-miR-615-3p, hsa-miR-93-3p, hsa-miR-96-5p, hsa-miR-99a-5p

microRNA set: GO0071889 14 3 3 protein binding
